microRNA set: GMP binding (GO:0019002)
Species: Mus musculus
Database: miEAA, GO Annotations indirect mature

microRNAs (16):
mmu-miR-1192, mmu-miR-126a-5p, mmu-miR-143-3p, mmu-miR-145a-5p, mmu-miR-155-5p, mmu-miR-17-5p, mmu-miR-223-3p, mmu-miR-344d-3p, mmu-miR-344e-3p, mmu-miR-410-3p, mmu-miR-466l-3p, mmu-miR-495-3p, mmu-miR-669a-3-3p, mmu-miR-669a-3p, mmu-miR-669o-3p, mmu-miR-7b-5p
